Organism: Homo sapiens
Source: miEAA, NPInter precursor

microRNAs (2):
- hsa-mir-99a
- hsa-mir-99b

microRNA set: NONHSAG037344
